# ECGI10

Organism: Homo sapiens
Source: Harmonizome dataset CCLE Cell Line Gene Mutation Profiles
Set type: cell line
Association: gene-cell line associations by mutation of gene in cell line
Measurement: gene mutation by hybrid capture sequencing

A immortal human esophagus-derived cell line cell that has the characteristics: Produce hypercalcemia in nude mice. PTH-related protein, IL-1alpha producing. (Cell Line Ontology, CLO_0051378)

Genes (93):
DACH1 CASK TP63 ARHGEF12 TRPS1 ADGRG4 RBPJ ADAM28 PREX2 ADAM18 NUP214 TEC TP53 NPRL2 MAPKAPK3 NKX2-1 GATA1 FMN2 TTN RECQL4 EGF NUP153 RARG CDK11B ITGB6
KLK7 ETV1 LETM2 PIK3C2G FIP1L1 PICALM TET2 GAK ITPR2 GUCY2C LATS2 KAT6B CACNB2 GPR141 MAP2K5 MYH9 FOXP1 MECOM HIF1A NCAM1 SOX2 CASP4 RAPGEF2 TRIM33 SORL1
PRAME PMS1 TCERG1L STRADA CEP43 CLTCL1 PIK3C2A TSSK3 VEGFC ALPK1 SSU72 ERLIN2 ILK CATSPERB CCND2 AKAP6 RAD51 ACACA CYP1B1 ZNF423 ACVR1C NEK3 KMT2C BCL3 NR1H2
PRKDC AURKC HNF1A CREB3L2 EPHA6 NFIA GRIA3 TPM3 CARD10 MAP3K14 RELA NPR1 CNTN6 MAP3K1 STK31 TNNI3K ALPK2 AMZ2
